PD230594
Homo sapiens, Probes & Drugs

Targets (10):
- CDK6 (cyclin dependent kinase 6): biochemical pActivity 5.46
- CYP1A2 (cytochrome P450 family 1 subfamily A member 2): biochemical pActivity 5.5
- CYP2C9 (cytochrome P450 family 2 subfamily C member 9): biochemical pActivity 4.4
- CYP2D6 (cytochrome P450 family 2 subfamily D member 6 (gene/pseudogene)): biochemical pActivity 5.3
- CYP3A4 (cytochrome P450 family 3 subfamily A member 4): biochemical pActivity 5.1
- HSD17B10 (hydroxysteroid 17-beta dehydrogenase 10): biochemical pActivity 4.6
- KCNH2 (potassium voltage-gated channel subfamily H member 2): biochemical pActivity 5.84
- KDM4E (lysine demethylase 4E): biochemical pActivity 4.55
- KMT2A (lysine methyltransferase 2A): biochemical pActivity 4.45
- MEN1 (menin 1): biochemical pActivity 4.45
